# dTTP biosynthetic process

Organism: Sus scrofa
Source: Gene Ontology annotations
Aspect: biological process
Evidence codes: IBA biological aspect of ancestor; IEA electronic annotation

The chemical reactions and pathways resulting in the formation of dTTP, deoxyribosylthymine triphosphate.

Genes annotated directly (4):
- NME3 (NME/NM23 nucleoside diphosphate kinase 3): involved in, IEA
- CMPK2 (cytidine/uridine monophosphate kinase 2): involved in, IBA
- DTYMK (deoxythymidylate kinase): involved in, IBA
- TYMS (thymidylate synthetase): involved in, IEA

Identifier: GO:0006235
Synonyms: dTTP anabolism; dTTP biosynthesis; dTTP formation; dTTP synthesis
Parent terms: is a deoxyribonucleoside triphosphate biosynthetic process; is a pyrimidine deoxyribonucleoside triphosphate biosynthetic process; is a pyrimidine deoxyribonucleotide biosynthetic process; is a dTTP metabolic process
